Gene set: chronic hepatitis c
Species: Homo sapiens
Database: Harmonizome dataset GAD Gene-Disease Associations
Description: A viral infectious disease that results_in inflammation located_in liver, has_material_basis_in Hepatitis C virus, which is transmitted_by blood from an infected person enters the body of an uninfected person. The infection has_symptom fever, has_symptom fatigue, has_symptom loss of appetite, has_symptom nausea, has_symptom vomiting, has_symptom abdominal pain, has_symptom clay-colored bowel movements, has_symptom joint pain, and has_symptom jaundice. (Human Disease Ontology, DOID_1883)
Set type: disease
Association: gene-disease associations curated from genetic association studies
Measurement: genetic association by data aggregation from genome-wide association and other genetic association studies

Genes (6):
IL18, CCL3L1, CCR5, TGFB1, IFNL3, HLA-B
